GO term: mRNA cleavage stimulating factor complex
Species: Drosophila melanogaster
Database: Gene Ontology annotations
Description: A protein complex required for mRNA cleavage but not for poly(A) addition.
Identifier: GO:0005848
Parent terms: is a mRNA cleavage factor complex
Aspect: cellular component
Evidence codes: IBA biological aspect of ancestor; IDA direct assay; IEA electronic annotation

Genes annotated directly (3):
- CstF64 (Cleavage stimulation factor 64 kD subunit): part of, IDA PMID:19450530
- su(f) (suppressor of forked): part of, IDA PMID:19450530; IBA; IEA
- CstF50 (Cleavage stimulation factor 50 kD subunit): part of, IDA PMID:19450530; IEA; IBA
